# IGF1R Signaling Cascade R-HSA-2428924

Organism: Homo sapiens
Source: Enrichr library Reactome 2022
Set type: genes taking part in a curated pathway
Resource: https://reactome.org/download-data

Genes (52):
AKT2, FGF1, FGF10, FGF13, FGF16, FGF17, FGF18, FGF19, FGF20, FGF22, FGF23, FGF3, FGF4, FGF5, FGF6, FGF7, FGF8, FGF9, FGFR1, FGFR2, FGFR3, FGFR4, FLT3, FLT3LG, FRS2,
GAB2, GRB2, HRAS, IGF1, IGF1R, IGF2, IRS1, IRS2, IRS4, KL, KLB, NRAS, PDE3B, PDPK1, PIGU, PIK3C3, PIK3CA, PIK3CB, PIK3R1, PIK3R2, PIK3R4, PTPN11, SHC1, SOS1, THEM4,
TLR9, TRIB3
